regulation of integrin-mediated signaling pathway
Bos taurus, Gene Ontology annotations

Any process that modulates the frequency, rate or extent of integrin-mediated signaling pathway.

Identifier: GO:2001044
Synonyms: regulation of integrin-mediated signalling pathway
Parent terms: is a regulation of signal transduction
Regulates: regulates integrin-mediated signaling pathway
Child terms with annotated genes: negative regulation of integrin-mediated signaling pathway (1); positive regulation of integrin-mediated signaling pathway (4)
Aspect: biological process
Evidence codes: IBA biological aspect of ancestor; IEA electronic annotation; ISS sequence or structural similarity

Genes annotated directly (4):
- TIMP1 (TIMP metallopeptidase inhibitor 1): involved in, IEA; ISS
- CD177 (CD177 molecule): involved in, IBA
- ITGB1BP1 (integrin subunit beta 1 binding protein 1): involved in, ISS
- PLAU (plasminogen activator, urokinase): involved in, IEA

Further genes annotated to more specific terms (5):
- CD63 (CD63 molecule)
- EMP2 (epithelial membrane protein 2)
- LIMS2 (LIM zinc finger domain containing 2)
- LOXL3 (lysyl oxidase like 3)
- PHACTR4 (phosphatase and actin regulator 4)
